Gene set: Pediatric multiple sclerosis
Species: Homo sapiens
Database: Enrichr library Rare Diseases GeneRIF ARCHS4 Predictions
Set type: genes associated with a disease
Resource: https://www.ncbi.nlm.nih.gov/gene/about-generif

Genes (200):
ACP5, ACSL1, ADA2, ADGRE2, ADORA2A, AMPD3, AP5B1, APOBR, ARAP1, ARHGAP27, ARHGAP31, ARHGEF11, ARHGEF2, ARID5A, ARL8A, ARRB2, BCL3, C1QA, C1QC, C3AR1, C5AR1, CCR1, CCR5, CCRL2, CD14,
CD163, CD274, CD4, CD40, CD68, CEBPB, CH507-9B2.1, CHMP4B, CHST11, CSF1R, CTSB, CTSH, CTSS, CTSZ, CXCL16, CXCL3, CYTH1, CYTH4, DENND5A, DHX58, DRAM1, EFHD2, EHBP1L1, EHD1, ELF4,
ELL, EMILIN2, FCER1G, FCGRT, FMNL1, FOLR2, FOSL2, GAA, GAK, GBP2, GMIP, GNAI2, GPR132, GPR84, GRAMD1A, GRINA, GRN, HCK, HCLS1, HELZ2, HLA-A, HLA-B, HLA-E, ICAM1, IER3,
IFI30, IFNGR2, IL10RA, IL1B, IL1RN, IL27, IL4R, IRAK2, IRF1, IRF5, IRF7, ITGAX, KLF13, LACTB, LAMP1, LAPTM5, LCP2, LGALS9, LILRB1, LILRB2, LILRB3, LILRB4, LILRB5, LITAF, LYN,
MAN2B1, MAPKAPK2, METRNL, MGAT1, MMP19, MOB3C, MSC, MVP, MX2, MYO1G, MYO9B, N4BP1, NCF2, NCKAP1L, NFKB1, NFKB2, NFKBIE, NINJ1, NIPAL4, NLRC5, NOD2, NPL, OASL, OGFR, OGFRL1,
OSCAR, PARP10, PARP12, PFKFB3, PIK3AP1, PIK3R5, PILRA, PIM3, PLAUR, PLEKHM2, PLEKHO1, PLEKHO2, PML, PPP1R18, PRKCD, PSAP, PTGS2, PTPN1, RAB7B, RAPGEF1, RASSF4, RASSF5, RELB, RHBDF2, RHOG,
RNF19B, SBNO2, SECTM1, SIGLEC1, SIGLEC9, SIRPA, SLAMF7, SLC15A3, SLC2A6, SLC43A2, SLC49A3, SOCS1, SOCS3, SOD2, SPHK1, SPI1, SQOR, SRC, STAB1, STAT5A, STAT6, STK40, STX11, SUN2, SUSD6,
TAP1, TCIRG1, TEP1, TGFB1, THEMIS2, TICAM1, TLR2, TMEM127, TNF, TNFAIP2, TNFAIP8, TNFRSF14, TNFRSF1B, TNIP1, TOM1, TPP1, TRAF1, TRIM25, TYMP, TYROBP, UNC93B1, VASP, VAV1, ZC3H12A, ZNFX1
